microRNA set: relapsing-remitting multiple sclerosis
Species: Mus musculus
Database: miEAA, MNDR mature

microRNAs (145):
- mmu-let-7a-5p
- mmu-let-7b-5p
- mmu-let-7c-5p
- mmu-let-7d-5p
- mmu-let-7e-5p
- mmu-let-7f-5p
- mmu-let-7g-5p
- mmu-let-7i-5p
- mmu-miR-101a-3p
- mmu-miR-101b-3p
- mmu-miR-103-3p
- mmu-miR-105
- mmu-miR-106a-5p
- mmu-miR-106b-5p
- mmu-miR-107-3p
- mmu-miR-124-3p
- mmu-miR-125a-5p
- mmu-miR-126a-5p
- mmu-miR-128-3p
- mmu-miR-130a-3p
- mmu-miR-130b-3p
- mmu-miR-132-3p
- mmu-miR-133b-3p
- mmu-miR-134-5p
- mmu-miR-135a-5p
- mmu-miR-135b-5p
- mmu-miR-140-5p
- mmu-miR-141-3p
- mmu-miR-142a-3p
- mmu-miR-144-3p
- mmu-miR-145a-5p
- mmu-miR-146a-5p
- mmu-miR-146b-5p
- mmu-miR-151-3p
- mmu-miR-155-3p
- mmu-miR-155-5p
- mmu-miR-15a-5p
- mmu-miR-15b-5p
- mmu-miR-16-5p
- mmu-miR-17-5p
- mmu-miR-181a-1-3p
- mmu-miR-181a-5p
- mmu-miR-181b-5p
- mmu-miR-181c-5p
- mmu-miR-181d-5p
- mmu-miR-182-5p
- mmu-miR-186-5p
- mmu-miR-18a-5p
- mmu-miR-18b-5p
- mmu-miR-193b-3p
- mmu-miR-194-5p
- mmu-miR-195a-5p
- mmu-miR-1967
- mmu-miR-19a-3p
- mmu-miR-19b-3p
- mmu-miR-200c-3p
- mmu-miR-203-3p
- mmu-miR-20a-5p
- mmu-miR-20b-5p
- mmu-miR-212-3p
- mmu-miR-21a-5p
- mmu-miR-22-3p
- mmu-miR-221-3p
- mmu-miR-222-3p
- mmu-miR-23a-3p
- mmu-miR-23b-3p
- mmu-miR-24-3p
- mmu-miR-25-3p
- mmu-miR-26a-5p
- mmu-miR-26b-5p
- mmu-miR-27a-3p
- mmu-miR-27a-5p
- mmu-miR-27b-3p
- mmu-miR-27b-5p
- mmu-miR-291a-3p
- mmu-miR-294-3p
- mmu-miR-298-5p
- mmu-miR-29a-3p
- mmu-miR-29b-3p
- mmu-miR-29c-3p
- mmu-miR-301a-3p
- mmu-miR-301b-3p
- mmu-miR-302b-3p
- mmu-miR-302d-3p
- mmu-miR-30a-5p
- mmu-miR-30b-5p
- mmu-miR-30c-5p
- mmu-miR-30d-5p
- mmu-miR-30e-5p
- mmu-miR-31-5p
- mmu-miR-320-3p
- mmu-miR-322-5p
- mmu-miR-326-3p
- mmu-miR-328-3p
- mmu-miR-33-5p
- mmu-miR-337-3p
- mmu-miR-338-3p
- mmu-miR-338-5p
- mmu-miR-340-3p
- mmu-miR-340-5p
- mmu-miR-342-3p
- mmu-miR-346-5p
- mmu-miR-350-3p
- mmu-miR-376b-3p
- mmu-miR-381-3p
- mmu-miR-409-3p
- mmu-miR-409-5p
- mmu-miR-410-3p
- mmu-miR-429-3p
- mmu-miR-431-5p
- mmu-miR-433-3p
- mmu-miR-449b
- mmu-miR-449c-5p
- mmu-miR-451a
- mmu-miR-455-5p
- mmu-miR-466d-3p
- mmu-miR-466e-3p
- mmu-miR-466j
- mmu-miR-466k
- mmu-miR-484
- mmu-miR-485-3p
- mmu-miR-485-5p
- mmu-miR-488-3p
- mmu-miR-489-3p
- mmu-miR-495-3p
- mmu-miR-497a-5p
- mmu-miR-590-3p
- mmu-miR-598-3p
- mmu-miR-652-3p
- mmu-miR-666-3p
- mmu-miR-669h-3p
- mmu-miR-669k-3p
- mmu-miR-694
- mmu-miR-706
- mmu-miR-712-5p
- mmu-miR-743a-3p
- mmu-miR-762
- mmu-miR-763
- mmu-miR-873a-5p
- mmu-miR-9-3p
- mmu-miR-9-5p
- mmu-miR-92a-3p
- mmu-miR-93-5p
- mmu-miR-98-5p
- mmu-miR-99b-5p
